SMAD binding
Danio rerio, Gene Ontology annotations

Binding to a SMAD signaling protein.

Identifier: GO:0046332
Parent terms: is a protein binding
Child terms with annotated genes: I-SMAD binding (9); R-SMAD binding (2)
Aspect: molecular function
Evidence codes: IBA biological aspect of ancestor; IEA electronic annotation; IMP mutant phenotype

Genes annotated directly (5):
- foxh1 (forkhead box H1): enables, IMP PMID:21637786; IEA
- skor2 (SKI family transcriptional corepressor 2): enables, IEA
- skia (SKI proto-oncogene a): enables, IEA
- skor1b (SKI family transcriptional corepressor 1b): enables, IEA; IBA
- ranbp3a (RAN binding protein 3a): enables, IEA

Genes annotated directly: enables, IBA (4):
magi2a smurf2 acvrl1 rnf111

Further genes annotated to more specific terms (11):
- smad2 (SMAD family member 2)
- smad10a (SMAD family member 10a)
- ldlrad4b (low density lipoprotein receptor class A domain containing 4b)
- smad6a (SMAD family member 6a)
- smad9 (SMAD family member 9)
- axin2 (axin 2 (conductin, axil))
- ldlrad4a (low density lipoprotein receptor class A domain containing 4a)
- smad4a (SMAD family member 4a)
- smad5 (SMAD family member 5)
- axin1 (axin 1)
- smad1 (SMAD family member 1)
